Relations of Homo sapiens CENPC in curated interaction databases, through Pathway Commons

CENPC interacts with ACTA2 (IntAct/BioGRID) [PMID 28514442, 33961781]; APEX1 (BioGRID) [PMID 34079125]; ASF1A (BioGRID) [PMID 34079125]; ATRX (BioGRID) [PMID 34780483]; AURKB (IntAct) [PMID 20562864]; BRD3 (BioGRID) [PMID 30554943]; BRD4 (BioGRID) [PMID 32416067]; CBX3 (BioGRID) [PMID 34079125]; CCDC140 (BioGRID) [PMID 33961781]; CDC14B (IntAct/BioGRID) [PMID 27880917]; CDC42 (IntAct) [PMID 21311754]; CDC5L (BioGRID) [PMID 29395067]; CENPA (IntAct/BioGRID) [PMID 16622419, 19503796, 27580032, 34079125]; CENPM (BioGRID) [PMID 16622419]; CENPO (IntAct/BioGRID) [PMID 26496610]; CENPQ (IntAct/BioGRID) [PMID 26496610]; CENPU (IntAct/BioGRID) [PMID 28514442, 33961781]; CHTOP (IntAct/BioGRID) [PMID 30021884]; CIAO1 (BioGRID) [PMID 37689310]; CIP2A (BioGRID) [PMID 25833693]; COIL (BioGRID) [PMID 34079125]; DAXX (IntAct/BioGRID/HPRD) [PMID 9645950]; DCAF4 (BioGRID) [PMID 37689310]; DDX23 (BioGRID) [PMID 34079125]; DGCR8 (IntAct/BioGRID) [PMID 28514442, 33961781].
CENPC interacts with DHX40 (BioGRID) [PMID 34079125]; DNAJB1 (BioGRID) [PMID 33957083]; DNAJC17 (BioGRID) [PMID 33957083]; DNAJC8 (BioGRID) [PMID 33957083]; DSN1 (IntAct/BioGRID) [PMID 28514442, 33961781]; EED (BioGRID) [PMID 37689310]; ELOC (IntAct/BioGRID) [PMID 21988832]; FGL1 (IntAct/BioGRID) [PMID 26186194, 28514442, 33961781]; H1-2 (BioGRID) [PMID 33961781]; H1-5 (IntAct/BioGRID) [PMID 30021884, 33961781]; H2BC10 (IntAct/BioGRID) [PMID 25281560, 34079125]; H2BC4 (IntAct/BioGRID) [PMID 25281560, 34079125]; H2BC6 (IntAct/BioGRID) [PMID 25281560, 34079125]; H2BC7 (IntAct/BioGRID) [PMID 25281560, 34079125]; H2BC8 (IntAct/BioGRID) [PMID 25281560, 34079125]; H3-3A (BioGRID) [PMID 36089195]; H3-3B (BioGRID) [PMID 36089195]; H3C1 (BioGRID) [PMID 34079125, 36089195]; H3C10 (BioGRID) [PMID 34079125, 36089195]; H3C11 (BioGRID) [PMID 34079125, 36089195]; H3C12 (BioGRID) [PMID 34079125, 36089195]; H3C2 (BioGRID) [PMID 34079125, 36089195]; H3C3 (BioGRID) [PMID 34079125, 36089195]; H3C4 (BioGRID) [PMID 34079125, 36089195]; H3C6 (BioGRID) [PMID 34079125, 36089195].
CENPC interacts with H3C7 (BioGRID) [PMID 34079125, 36089195]; H3C8 (BioGRID) [PMID 34079125, 36089195]; HNRNPA1 (BioGRID) [PMID 17643375]; ILF3 (BioGRID) [PMID 33961781]; INCENP (IntAct) [PMID 20562864]; JAK3 (IntAct/BioGRID) [PMID 26496610]; MACROH2A2 (IntAct/BioGRID) [PMID 28514442, 33961781]; MAPK14 (IntAct/BioGRID) [PMID 18230642, 18624398]; MAPRE3 (BioGRID) [PMID 34079125]; MDC1 (BioGRID) [PMID 14578343]; MEIKIN (IntAct) [PMID 25533956]; MIS12 (IntAct/BioGRID) [PMID 20360068, 26496610, 28514442, 33961781]; MOB3A (BioGRID) [PMID 37536630]; MYC (BioGRID) [PMID 29467282, 30415952, 36424410]; NDC80 (IntAct/BioGRID) [PMID 28514442, 33961781]; NEIL1 (BioGRID) [PMID 33961781]; NIFK (IntAct/BioGRID) [PMID 26186194, 28514442, 33961781, 34079125]; NLE1 (BioGRID) [PMID 37689310]; NOP56 (BioGRID) [PMID 34079125]; NPM1 (IntAct/BioGRID) [PMID 26186194, 28514442, 33961781]; NUF2 (IntAct/BioGRID) [PMID 28514442, 33961781]; NUP153 (IntAct/BioGRID) [PMID 26496610]; NUP43 (BioGRID) [PMID 37689310]; OASL (BioGRID) [PMID 33961781]; PARP1 (BioGRID) [PMID 34079125].
CENPC interacts with PMF1 (IntAct/BioGRID) [PMID 28514442, 33961781]; POGZ (IntAct) [PMID 20562864]; POLR1E (BioGRID) [PMID 34079125]; POLR1G (BioGRID) [PMID 34079125]; PRKRA (BioGRID) [PMID 33961781]; PRNP (BioGRID) [PMID 36543142]; PTEN (BioGRID) [PMID 15717329, 17218262]; RAD21 (IntAct) [PMID 20562864]; RARA (BioGRID) [PMID 26186194, 28514442, 33961781]; RBM34 (IntAct/BioGRID) [PMID 28514442, 33961781]; RBM4 (IntAct/BioGRID) [PMID 28514442, 33961781]; RNF4 (BioGRID) [PMID 29180619]; RPAP1 (BioGRID) [PMID 17643375]; RPL13A (BioGRID) [PMID 33961781]; RPL15 (BioGRID) [PMID 33961781]; RPL18 (IntAct/BioGRID) [PMID 28514442, 33961781]; RPL28 (BioGRID) [PMID 33961781]; RPL3 (BioGRID) [PMID 33961781]; RPL31 (BioGRID) [PMID 34079125]; RPL36 (BioGRID) [PMID 33961781]; RPL4 (BioGRID) [PMID 33961781]; RPS24 (BioGRID) [PMID 34079125]; RPS6 (BioGRID) [PMID 33961781, 34079125]; RRP8 (IntAct/BioGRID) [PMID 28514442, 33961781]; SCRIB (IntAct) [PMID 23853584].
CENPC interacts with SGO1 (IntAct) [PMID 20562864]; SLX9 (BioGRID) [PMID 34780483]; SMC5 (IntAct) [PMID 36373674]; SNRNP40 (BioGRID) [PMID 37689310]; SRSF6 (BioGRID) [PMID 33961781]; SUMO2 (HPRD) [PMID 15272016]; TERF2IP (BioGRID) [PMID 34079125]; TNIP2 (BioGRID) [PMID 27609421]; TRIM14 (BioGRID) [PMID 29053956]; TRIM25 (IntAct) [PMID 23853584]; UBTF (BioGRID/HPRD) [PMID 8702533]; ZBTB47 (BioGRID) [PMID 33961781]; ZNF330 (BioGRID) [PMID 34079125]; ZRANB1 (BioGRID) [PMID 35944360]; ZWINT (IntAct/BioGRID) [PMID 20360068].
CENPC is in a complex with BMI1 (CORUM) [PMID 15009096]; CBX3 (CORUM) [PMID 15009096]; CBX8 (CORUM) [PMID 15009096]; CENPA (CORUM) [PMID 15009096, 27499292]; CENPB (CORUM) [PMID 15009096, 27499292]; CENPH (IntAct/CORUM) [PMID 14681455, 15009096, 16622419, 18007590, 18097444, 27499292 and 1 more]; CENPI (IntAct/CORUM) [PMID 14681455, 15009096, 18007590, 18097444, 27499292, 36085283]; CENPK (IntAct/CORUM) [PMID 14681455, 15009096, 16622419, 18007590, 18097444, 36085283]; CENPL (IntAct/CORUM) [PMID 14681455, 15009096, 16622419, 18007590, 18097444, 27499292 and 1 more]; CENPM (IntAct/CORUM) [PMID 14681455, 15009096, 16622419, 18007590, 18097444, 36085283]; CENPN (IntAct/CORUM) [PMID 14681455, 16622419, 18007590, 18097444, 27499292, 36085283]; CENPO (IntAct/CORUM) [PMID 14681455, 15009096, 16622419, 18007590, 18097444, 36085283]; CENPP (IntAct/CORUM) [PMID 14681455, 16622419, 18007590, 18097444, 36085283]; CENPQ (IntAct/CORUM) [PMID 14681455, 16622419, 18007590, 18097444, 36085283]; CENPS (IntAct/CORUM) [PMID 14681455, 16622419, 18007590, 18097444, 36085283]; CENPT (IntAct/CORUM) [PMID 14681455, 16622419, 18007590, 18097444, 27499292, 36085283]; CENPU (IntAct/CORUM) [PMID 14681455, 15009096, 16622419, 18007590, 18097444, 36085283]; CENPW (IntAct) [PMID 14681455, 18007590, 18097444, 36085283]; CENPX (IntAct) [PMID 14681455, 18007590, 18097444, 36085283]; COBLL1 (CORUM) [PMID 15009096]; CUL4A (CORUM) [PMID 15009096]; DDB1 (CORUM) [PMID 15009096]; DHX38 (CORUM) [PMID 15009096]; FBL (CORUM) [PMID 15009096]; H2AC1 (CORUM) [PMID 27499292].
CENPC is in a complex with H2BC3 (CORUM) [PMID 27499292]; H4C1 (CORUM) [PMID 27499292]; H4C11 (CORUM) [PMID 27499292]; H4C12 (CORUM) [PMID 27499292]; H4C13 (CORUM) [PMID 27499292]; H4C14 (CORUM) [PMID 27499292]; H4C15 (CORUM) [PMID 27499292]; H4C16 (CORUM) [PMID 27499292]; H4C2 (CORUM) [PMID 27499292]; H4C3 (CORUM) [PMID 27499292]; H4C4 (CORUM) [PMID 27499292]; H4C5 (CORUM) [PMID 27499292]; H4C6 (CORUM) [PMID 27499292]; H4C8 (CORUM) [PMID 27499292]; H4C9 (CORUM) [PMID 27499292]; HJURP (CORUM) [PMID 27499292]; HSPA5 (CORUM) [PMID 15009096]; HSPA8 (CORUM) [PMID 15009096]; ITGB3BP (IntAct/CORUM) [PMID 14681455, 16622419, 18007590, 18097444, 36085283]; KIF23 (CORUM) [PMID 15009096]; NUP93 (CORUM) [PMID 15009096]; PLPPR3 (CORUM) [PMID 15009096]; RACGAP1 (CORUM) [PMID 15009096]; RING1 (CORUM) [PMID 15009096]; RNF2 (CORUM) [PMID 15009096].
CENPC is in a complex with RSF1 (CORUM) [PMID 15009096, 27499292]; SHCBP1 (CORUM) [PMID 15009096]; SMARCA5 (CORUM) [PMID 15009096]; SRRT (CORUM) [PMID 15009096]; SSRP1 (CORUM) [PMID 15009096, 27499292]; SUPT16H (CORUM) [PMID 15009096, 27499292]; VIRMA (CORUM) [PMID 15009096]; WDR11 (CORUM) [PMID 15009096]; WTAP (CORUM) [PMID 15009096]; ZC3H13 (CORUM) [PMID 15009096]; ZFP91 (CORUM) [PMID 15009096].